Phyllocrania paradoxa: curated Gene Ontology annotations
Source: UniProt-GOA
Evidence codes: ISS sequence or structural similarity

extracellular region (cellular component, GO:0005576)
- P86666 (Periviscerokinin-2): located in, ISS
- P86665 (Periviscerokinin-1): located in, ISS
